microRNA set: MTIF3
Species: Homo sapiens
Database: miEAA, NPInter precursor

microRNAs (2):
hsa-mir-6838, hsa-mir-216b
